Organism: Homo sapiens
Source: Harmonizome dataset DisGeNET Gene-Disease Associations
Set type: disease
Association: gene-disease associations curated from genetic association studies
Measurement: genetic association by data aggregation from genome-wide association and other genetic association studies

Genes (13):
APOE, CFH, COL4A3, COL4A4, COL4A5, COL4A6, LAMB2, MTHFR, MYH9, NPHS2, PAX2, PON1, REN

Gene list: Alport Syndrome, X-Linked
Link: https://www.disgenet.org/browser/0/1/0/C1567742
